Gene set: centrosomes
Species: Homo sapiens
Database: Harmonizome dataset GeneRIF Biological Term Annotations
Set type: biological term
Association: gene-biological term associations from literature-supported statements describing functions of genes
Measurement: association by literature curation

Genes (104):
- FIGN (fidgetin, microtubule severing factor)
- FAM110A (family with sequence similarity 110 member A)
- CHEK1 (checkpoint kinase 1)
- CEP20 (centrosomal protein 20)
- MCM5 (minichromosome maintenance complex component 5)
- DHX9 (DExH-box helicase 9)
- IQCB1 (IQ motif containing B1)
- ERCC3 (ERCC excision repair 3, TFIIH core complex helicase subunit)
- TP53 (tumor protein p53)
- CEP290 (centrosomal protein 290)
- MCPH1 (microcephalin 1)
- GOLGA2 (golgin A2)
- SAV1 (salvador family WW domain containing protein 1)
- PRKAA1 (protein kinase AMP-activated catalytic subunit alpha 1)
- CCNA2 (cyclin A2)
- XPO1 (exportin 1)
- CDC6 (cell division cycle 6)
- PLK4 (polo like kinase 4)
- PRKAR2A (protein kinase cAMP-dependent type II regulatory subunit alpha)
- STK3 (serine/threonine kinase 3)
- MARK4 (microtubule affinity regulating kinase 4)
- KIF11 (kinesin family member 11)
- PUM2 (pumilio RNA binding family member 2)
- MMP14 (matrix metallopeptidase 14)
- RAPGEF3 (Rap guanine nucleotide exchange factor 3)
- FLCN (folliculin)
- MBD3 (methyl-CpG binding domain protein 3)
- CDC25C (cell division cycle 25C)
- GADD45A (growth arrest and DNA damage inducible alpha)
- AKAP9 (A-kinase anchoring protein 9)
- VPS4B (vacuolar protein sorting 4 homolog B)
- GRK2 (G protein-coupled receptor kinase 2)
- SASS6 (SAS-6 centriolar assembly protein)
- CDK11B (cyclin dependent kinase 11B)
- PLK1 (polo like kinase 1)
- AURKA (aurora kinase A)
- ODF2 (outer dense fiber of sperm tails 2)
- DCTN2 (dynactin subunit 2)
- CDKN1B (cyclin dependent kinase inhibitor 1B)
- TUBG1 (tubulin gamma 1)
- PCNT (pericentrin)
- KIF3A (kinesin family member 3A)
- TOPORS (TOP1 binding arginine/serine rich protein, E3 ubiquitin ligase)
- LRRCC1 (leucine rich repeat and coiled-coil centrosomal protein 1)
- HDAC1 (histone deacetylase 1)
- CDC25B (cell division cycle 25B)
- CEP192 (centrosomal protein 192)
- AXIN2 (axin 2)
- MAPRE2 (microtubule associated protein RP/EB family member 2)
- VPS4A (vacuolar protein sorting 4 homolog A)
- CNTROB (centrobin, centriole duplication and spindle assembly protein)
- CDK1 (cyclin dependent kinase 1)
- AUNIP (aurora kinase A and ninein interacting protein)
- BIRC5 (baculoviral IAP repeat containing 5)
- CHEK2 (checkpoint kinase 2)
- CLIP1 (CAP-Gly domain containing linker protein 1)
- DCTN1 (dynactin subunit 1)
- EPB41 (erythrocyte membrane protein band 4.1)
- DIDO1 (death inducer-obliterator 1)
- AATF (apoptosis antagonizing transcription factor)
- ARFGEF2 (ARF guanine nucleotide exchange factor 2)
- ARL2 (ARF like GTPase 2)
- CDK5RAP2 (CDK5 regulatory subunit associated protein 2)
- LIG3 (DNA ligase 3)
- DIXDC1 (DIX domain containing 1)
- EXOC7 (exocyst complex component 7)
- PSEN1 (presenilin 1)
- APP (amyloid beta precursor protein)
- BRCA2 (BRCA2 DNA repair associated)
- CCT3 (chaperonin containing TCP1 subunit 3)
- PAFAH1B1 (platelet activating factor acetylhydrolase 1b regulatory subunit 1)
- FAM110B (family with sequence similarity 110 member B)
- TACC3 (transforming acidic coiled-coil containing protein 3)
- CCNE1 (cyclin E1)
- TROAP (trophinin associated protein)
- LRRK2 (leucine rich repeat kinase 2)
- TTK (TTK protein kinase)
- NPM1 (nucleophosmin 1)
- CKAP5 (cytoskeleton associated protein 5)
- BUB1B (BUB1 mitotic checkpoint serine/threonine kinase B)
- VDAC3 (voltage dependent anion channel 3)
- CDK11A (cyclin dependent kinase 11A)
- CTBP1 (C-terminal binding protein 1)
- NUP62 (nucleoporin 62)
- CSPP1 (centrosome and spindle pole associated protein 1)
- BRCA1 (BRCA1 DNA repair associated)
- MAP2K4 (mitogen-activated protein kinase kinase 4)
- MECOM (MDS1 and EVI1 complex locus)
- HSPA2 (heat shock protein family A (Hsp70) member 2)
- NEK2 (NIMA related kinase 2)
- TBCD (tubulin folding cofactor D)
- TPPP3 (tubulin polymerization promoting protein family member 3)
- OAZ1 (ornithine decarboxylase antizyme 1)
- PPP1CB (protein phosphatase 1 catalytic subunit beta)
- TOPBP1 (DNA topoisomerase II binding protein 1)
- ATM (ATM serine/threonine kinase)
- RB1 (RB transcriptional corepressor 1)
- CDKN1A (cyclin dependent kinase inhibitor 1A)
- ASPM (assembly factor for spindle microtubules)
- CC2D1A (coiled-coil and C2 domain containing 1A)
- CEP250 (centrosomal protein 250)
- CCNB1 (cyclin B1)
- ROCK2 (Rho associated coiled-coil containing protein kinase 2)
- DYNC1H1 (dynein cytoplasmic 1 heavy chain 1)
